GO term: pre-mRNA 5'-splice site binding
Species: Bos taurus
Database: Gene Ontology annotations
Description: Binding to a pre-mRNA 5' splice site sequence.
Identifier: GO:0030627
Synonyms: pre-mRNA 5' splice site binding
Parent terms: is a pre-mRNA binding
Aspect: molecular function
Evidence codes: IEA electronic annotation

Genes annotated directly: enables, IEA (4):
Bos taurus (cattle) U1 spliceosomal RNA (ENSBTAG00000064858.1), Bos taurus (cattle) U1 spliceosomal RNA (ENSBTAG00000045364.2), SNRPC, Bos taurus (cattle) U1 spliceosomal RNA (ENSBTAG00000044742.2)

Complexes and other annotated entities (2):
- lncRNA (ENSBTAG00000061774.1): enables, IEA
- lncRNA (ENSBTAG00000063660.1): enables, IEA
